Organism: Homo sapiens
Source: PathWhiz, Enrichment Map gene sets

Genes (37):
ATAD1 APRT GMPR ADCY2 XDH NUDT5 NT5C2 NUDT2 GUCY1B1 PRPS1L1 PPAT ITPA GUCY1A2 GUK1 ENTPD5 HPRT1 TXN ADA GDA DGUOK AMPD1 GMPS AK1 RRM1 PDE4D
PFAS NME6 IMPDH1 ADSL PAICS PNP ATIC GART ENTPD8 RRM2 PDE10A ADSS2

Pathway: Myoadenylate Deaminase Deficiency
Identifier: PW000513
